Organism: Homo sapiens
Source: Harmonizome dataset DISEASES Text-mining Gene-Disease Association Evidence Scores 2025
Set type: disease
Association: gene-disease associations from automated text-mining of biomedical literature
Measurement: association by text-mining

Genes (451):
POLG, KIF21A, TWNK, RYR1, PHOX2A, POLG2, MUSK, TYMP, ATXN7, SLC19A3, MYH2, CKM, CKMT2, CKMT1B, CKB, CHRNE, MTM1, RRM2B, COLQ, SLC25A4, SPG7, ATXN3, DGUOK, RAPSN, DNM2,
DOK7, SELENON, CACNA1A, TUBB3, MOG, SURF1, MPV17, LRP12, AFG3L2, CRP, MGME1, RILPL1, SUCLA2, NOTCH2NLC, PABPN1, TTN, PNMA2, ATXN10, BIN1, SUCLG1, PPP2R2B, ATXN2, GIPC1, NOTCH2NLA, ATXN1,
POMC, ECEL1, SPEG, SLC9A6, MAG, CHRND, NPC1, MYH3, CHRNA1, OPA3, CACNA1S, ALB, ATXN3L, TPK1, MYH8, CHRNB1, DNA2, KBTBD13, PIEZO2, ACHE, MYH14, APTX, SPTBN2, DPYSL5, PRL,
LRP4, NPC2, FBXL4, TPM2, FXN, SLC19A2, COQ8A, STAC3, CCDC78, CNTNAP1, KCNC3, AMPH, NSUN3, TBP, MYH7, MFN2, NFASC, GAD2, NDUFS4, DNAH8, ACE2, GMPPB, INS, MBP, SSBP1,
NDUFV1, AGRN, CNTN1, ACE, COL25A1, MTMR14, MYO9A, KLHL40, CNTNAP2, TK2, ACTA1, DAB1, SACS, TKT, TRMU, TKTL2, CD4, MYOT, COQ2, DPAGT1, RNASEH1, LGI1, PRKCG, TKTL1, SCN4A,
PLEKHG4, MTRF1L, TFAM, CD8A, GFPT1, LAMA2, BCHE, MYOM2, NEB, PDSS1, DPP10, TARDBP, SCO2, FGF14, F2, PABPC1L2A, SLC9A7, TMEM126A, ALG14, RYR3, PUS1, TNNT3, AVP, PRTN3, LMOD3,
DPP6, MYH6, QDPR, MTRF1, MTO1, COX20, ATN1, AARS2, NAXD, TGM6, PABPC4L, UCN, PIK3C2A, ACAD9, TNNT1, SCO1, VCP, SLC18A3, DMD, MAPT, PABPC5, ZIC4, CS, TPM3, TTPA,
SNCA, TRMT5, SLC5A7, NOP56, SPG11, IL6, IGLON5, BTD, GNE, TPO, COQ9, DARS2, SOX1, MEGF10, GALC, GPT, MYF5, ITPR1, CYCS, ETFDH, KLHL11, ERAL1, GLDN, AGK, TTBK2,
TACO1, MB, F3, BCS1L, WFS1, POLRMT, TNNI2, IFNB1, IGF1, COX10, PABPC1L, DAG1, TNF, CP, COX15, SLC25A19, TG, C9orf72, PABPC3, TRMT10C, NDUFB8, EARS2, KCND3, HSD17B4, HACD1,
PDSS2, SLC6A3, TMEM240, STIM1, TSFM, ACO2, TMEM70, GFAP, MYPN, COL13A1, SDHA, IFNG, LRPPRC, LARS2, NAXE, RCVRN, SDHAF1, DNM1L, YARS2, NDUFAF6, KCNA4, ADI1, PABPC4, MYOD1, SYP,
KLHL41, HSPA5, NDUFS2, SIL1, SYT2, TRDN, FSIP1, NT5C3A, LDB3, HTT, CHRNG, KARS1, CASQ1, ENTPD2, PINK1, GDAP1, NEFL, TSHR, COA7, PRKN, MTPAP, OPA1, MTFMT, FMR1, SLC25A1,
SLC25A46, DYSF, RARS2, UPP1, CHAT, COQ4, COQ6, KCNA1, TUBB2B, MTIF2, ETHE1, ROBO3, FKRP, NDUFAF5, GTPBP3, MFF, NDUFS1, SMAD9, MME, TUFM, GRM1, IL1B, MICU1, FAM149B1, MYBPC1,
RYR2, SMN1, DMPK, SETX, VDAC1, NDUFAF2, ELOVL4, JSRP1, TFB2M, SMN2, TRNT1, TTC19, UQCRC2, SUOX, ATP8A2, FA2H, IMMT, NT5M, YME1L1, PDHA1, APP, SST, FUS, NCAM1, DNER,
MFN1, RMND1, NDUFA1, PLEC, LMNA, ATP1A3, MTRES1, PRORP, PNPT1, GJB1, JPH1, KCNA3, CAPN3, TRIT1, CLPP, ZFYVE26, QTRT2, PABPC1, NDUFS8, MTERF1, NDUFS7, AP5Z1, PARL, GDF15, MPO,
HSD17B10, CD5, PHYH, CLN3, COQ7, ATAD3A, PLAT, IL10, PLA2G6, HLA-DRB1, DNM1, SPAST, NDUFAF4, VAMP1, HARS2, CD68, CNBP, PEX7, MYOG, SDHD, COQ8B, TIMM8A, FGF21, SLC25A31, GFER,
CTLA4, DIPK1A, ANO10, FIS1, EXOG, CSF3, MRPL58, AFP, ATP2A1, ENO2, GPT2, FARS2, CHCHD10, LUZP4, COA6, PC, MRPS22, MRPS16, PPA2, MCU, SLC1A3, ATP7B, ACTN2, PLEK2, SLC25A24,
TFB1M, KRT7, MRM2, PLEK, GRN, MYF6, PXDNL, FCGRT, PXDN, PARK7, TRIP4, MSTO1, BCL6, IL1A, ATP13A2, KCNJ18, CD274, SDHB, IGHMBP2, TRIM21, SLC25A5, CD1B, ARSA, NDUFAF1, SLC52A2,
UGCG, CD1E, COXFA4, SLC35F3, TMPRSS2, SBF1, JPH2, GAMT, MTTP, HOXB1, OMA1, GBA2, IL2, ATP2A2, ATPAF2, PDCD1, SMPD1, SLC8A2, SYNE1, COX6A1, TMEM126B, BCL2, SQSTM1, CXCL8, C19orf12,
C3

Gene set: Ophthalmoplegia
